Organism: Homo sapiens
Source: Enrichr library Elsevier Pathway Collection
Set type: genes taking part in a curated pathway
Resource: http://www.transgene.ru/disease-pathways/

Genes (18):
CTNNB1, SRD5A1, FOXO1, INS, LEF1, SRD5A2, TCF4, CEBPD, AR, HIF1A, AKT1, CYP19A1, PPARG, ADIPOQ, GNRH1, CEBPA, LEP, SHBG

Gene set: Androgens in Adipocyte Activation
